Organism: Homo sapiens
Source: ENCORI (starBase), predicted sites supported by Argonaute CLIP-seq

Targets (325):
AAK1, ABCD3, AC015813.2, ACSL1, ACSL3, ACVR1, ACVR1B, ADAM22, AGO1, AGO2, AL096711.2, AL135905.2, AL139011.2, ALCAM, AMOTL1, ANKRD52, ANP32E, AP001931.2, AP1AR, APP, APPBP2, APPL1, ARF6, ARL5B, ASAP1,
ATG12, ATP6V0A2, ATPAF1, ATRN, AZIN1, BAALC, BAG3, BAG4, BCL2, BICD2, BMPR2, BNIP2, BPNT2, BPTF, BTG1, BTLA, C17orf75, C1QL3, C4orf46, CA2, CAMK1D, CAT, CBX5, CBX6, CCDC85C,
CCNC, CCNY, CD109, CD59, CDC123, CEP170, CHL1, CHML, CHP1, CHSY1, CLOCK, CMPK1, CMPK2, CNN3, COIL, COL4A1, COL5A2, CPD, CPEB3, CREB1, CREB3L2, CREBBP, CREBZF, CRLF3, CSF1,
CTBP2, CTNND1, CYB5D1, DCAF8, DDA1, DDI2, DDX3X, DNAJC10, DPY19L1, DST, DYNLT3, EAF1, EEA1, EI24, EIF4E, ELF1, ELMOD2, ENAH, EPB41, EPC1, ERBIN, EXOC5, FADS1, FAM199X, FAM76B,
FAR1, FGF2, FLVCR1, FMR1, FNBP1L, FOXB1, FRMPD4, FXR1, G3BP1, GAN, GDA, GFOD1, GFPT1, GID8, GLYCTK, GMEB1, GMFB, GOLGA3, GOLIM4, GPM6B, GRHL2, GRIA3, GSK3B, GTF3C2, HDGF,
HIPK1, HNRNPR, HSPB7, HYCC1, IFNAR2, INSIG1, IPO9, IQGAP1, KIAA0408, KIF5B, KLF12, KMT2A, KRAS, LBR, LIN7C, LMBRD2, LNPEP, LNPK, LOX, LPP, LUZP1, MAPK6, MARCKS, MBP, MCU,
MED13L, MEF2C, MEIS2, MIB1, MINDY2, MITF, MMGT1, MOB1B, MOCS3, MOSPD1, MSL2, MSRB3, MYLK, MYO1B, MYO1C, MYO6, MYRF, NAA15, NAP1L1, NDFIP1, NDFIP2, NDRG1, NEDD1, NEMF, NFAT5,
NFATC3, NIPAL1, NIPSNAP3A, NR2F2, NUDT21, NUS1, OGT, ONECUT2, PALM2AKAP2, PARM1, PCGF5, PDCD2, PDZD8, PGR, PHF20, PHLDB2, PIK3C2B, PIK3CA, PIK3CB, PLCXD3, PLEKHA1, PLPBP, PODXL, POGK, POU2F1,
PPP1CB, PPP5C, PRKDC, PROX1, PRR12, PRRC2C, PRRX1, PTEN, PTP4A1, PTPN3, PUS7L, PWWP2A, RAB22A, RAB29, RAB33B, RABEP1, RBAK, RBFOX2, RBM25, RBM27, RBM39, RBM41, RC3H2, RERE, RFK,
RLIG1, RNF11, ROCK1, RPRD2, RPS6KA3, RPS6KB1, RPS6KC1, SATB1, SAV1, SBNO1, SCAF11, SCOC, SERBP1, SERTAD2, SESN3, SF3B1, SFPQ, SINHCAF, SKP2, SLC1A1, SLC30A1, SLC35E1, SLC35F5, SLC39A10, SLC6A6,
SMARCC1, SMARCD1, SMC1A, SNRPD1, SNX16, SP1, SPOP, SPRED1, SPTBN1, SRSF1, SRSF4, SSH2, STAM, STAT3, STOX2, STYX, SYNCRIP, TAF9B, TARDBP, TARS1, TENT4B, TENT5A, TENT5C, TET2, TFAM,
TGFBR1, TGFBR2, TMED7, TMEM106B, TNRC6B, TRAK2, TRIM35, TRIM36, TRPS1, TSPAN12, TYW5, UBE2K, UBN1, UBXN7, USP46, USP8, VMA21, WDR26, WSB1, YTHDF2, ZBTB10, ZCCHC2, ZDHHC24, ZFHX4, ZFP30,
ZMAT3, ZNF107, ZNF12, ZNF140, ZNF148, ZNF181, ZNF207, ZNF281, ZNF292, ZNF302, ZNF33B, ZNF362, ZNF460, ZNF507, ZNF529, ZNF548, ZNF622, ZNF624, ZNF652, ZNF655, ZNF704, ZNF721, ZNF91, ZRANB1, ZSCAN29

microRNA: hsa-miR-202-5p
